ZNF641 (zinc finger protein 641)
Homo sapiens, ChEA3 tissue library, retina

Content: genes co-expressed with the factor in samples of this tissue

Co-expressed genes (300):
RALGPS1, CASTOR3P, POGZ, NCAM1, PTCH1, SEMA6A, SRGAP3, ASTN1, MOB3B, TRIM52, ZSWIM5, UBN2, CGN, GRIA1, CADM3, RIMS3, MTERF4, GRIN3A, CELF2, KMT5B, LRRN3, KIAA1549, SLC25A27, PTPRO, KCNIP1,
NSG2, C3orf70, MAP6, TFAP2B, SOX2, ZNF662, SENP7, SYT6, ABAT, RIPOR2, TMTC2, BACH2, HEYL, SCN3B, NR2E1, FAM168A, CXXC4, CD200, PTPRD, TRIM67, CLASP2, TOX3, RNF144A, NRCAM, CUX2,
GRM3, GTF2IP1, SCN2A, RABL2A, DCLK2, EPM2AIP1, JAKMIP2, AGO4, PLPPR1, RBM5, RBM33, LSM11, LSAMP, BHLHE22, CACNA2D2, INPP5F, TFCP2, CELF5, NWD2, GTF2IRD2B, SORCS1, NEXMIF, DMTF1, FAM184A, KIDINS220,
KIT, GABBR1, JPH4, GPM6A, PHC1, PSD2, DLG2, GRIA2, ADGRL2, SHISA7, SRRM4, PKIA, DCAF8, TRPC7, RGS8, AIF1L, FBXW7, KIF5C, LRRTM2, PTPRZ1, RALYL, MTERF2, OARD1, USP42, SLC35F1,
CLK1, SULT1C4, PHF21A, CTNND2, ARMCX4, ZNF608, ZKSCAN8, TSC1, ZNF521, PRDM2, ZFP62, ADAM22, ZNF776, DENND11, EPC1, PRPF38A, NR2C2, BARHL2, VSTM2B, PLCH1, C2CD5, MPPED2, GALNT8, YTHDC1, PAK5,
KIAA0408, PTPN5, ZNF767P, SORCS2, PARP6, MAB21L1, PAIP2, CELF4, HUNK, GABBR2, SUPT7L, FGF9, ZNF248, MAPK8, ATL1, EPC2, ARK2C, FXYD6, SATB1, EPB41, SEPTIN6, PPP1R1A, NOVA1, PAX6, RRN3P1,
MAGI1, RNF38, GRIA4, KAT6A, GLRA2, ARHGEF26, MSL2, CLK4, NLGN3, SEPTIN3, KLHDC8A, TRIB2, KANSL3, PCYT1B, KCNAB3, GPR85, MYT1, CEP126, KCNQ3, RNPC3, SNRPGP10, STK32A, ZBED5, FAM110B, PCDH19,
DCLK1, CSRNP2, C11orf87, MKRN1, KMT2E, HECTD4, BMAL1, CECR2, RNF146, RTN1, DNAAF9, ARHGAP21, SEZ6L, REEP1, THSD7A, SSBP3, TMEM178A, NBPF12, DTX4, HYDIN2, FSTL4, GNG2, ARHGEF7, BCL9, STON1,
RBM4B, ADGRA1, ZDHHC8BP, LMBR1L, NEUROG2, NOVA2, TSTD2, ZNF135, STAG3, WASH5P, KDR, RIMKLB, GTF2IP4, ZKSCAN7, PAN3, SMIM18, B3GALT2, ZNF512, ASXL3, UBXN2B, MAPK10, PIK3C2B, KAT6B, MSI1, TPTE2P1,
ZNF354C, TM2D3, FABP7, CLASP1, ZNF117, CRIP3, ANKS1A, WDR19, GDPD2, ZNF528, CYP4F25P, SOBP, MYB, SLC4A8, CNOT2, RND2, KLHL7, CDH20, UBXN7, TNKS, VASH2, NES, MLLT10, C2orf80, NREP,
SSBP2, GRIP1, RSPO2, RP3-403A15.5, CNTNAP4, C2orf68, MARK1, AC009963.3, FBXO3, PAK3, ZNF84, RP11-213G2.5, PNISR, ACKR1, RAB2B, ZKSCAN1, LY6H, NXF2B, CNR1, ERV3-1, RBFOX1, NR2C1, C9orf72, RUNDC3B, AGAP4,
KIF1B, CBFA2T2, RP5-981L23.2, FYN, KIZ, MAGEE2, USP47, ZCCHC12, ARID1A, FAR2P2, MTURN, CEP15, VSX2, TIA1, PCDH8, CHTOP, ADARB1, FRRS1L, SEC61A2, PHF10, ASCL1, RIMBP2, ZMAT1, TRIM24, MAPT
